Disease: autosomal recessive congenital ichthyosis 1
Species: Rattus norvegicus
Database: Alliance of Genome Resources disease annotations
Description: An autosomal recessive congenital ichthyosis that is characterized by lamellar ichthyosis, ectropion, eclabium and hyperkeratosis that has material basis in homozygous or compound heterozygous mutation in the TGM1 gene on chromosome 14q11.2.
Identifier: DOID:0060656
Synonyms: ARCI1; AUTOSOMAL RECESSIVE CONGENITAL ICHTHYOSIS TYPE 1; bathing suit ichthyosis; collodion baby syndrome; collodion baby syndromes; collodion fetus
Parent terms: is a autosomal recessive congenital ichthyosis
Evidence codes: IEA electronic annotation

Associated genes (4):
- Abca12 (ATP binding cassette subfamily A member 12): implicated via orthology, IEA based on ABCA12 (Hsa)
- Abhd5 (abhydrolase domain containing 5, lysophosphatidic acid acyltransferase): implicated via orthology, IEA based on ABHD5 (Hsa)
- Aloxe3 (arachidonate epidermal lipoxygenase 3): implicated via orthology, IEA based on ALOXE3 (Hsa)
- Tgm1 (transglutaminase 1): implicated via orthology, IEA based on TGM1 (Hsa), Tgm1 (Mmu)
